# ESCRT III complex

Organism: Macaca mulatta
Source: Gene Ontology annotations
Aspect: cellular component
Evidence codes: IBA biological aspect of ancestor; IEA electronic annotation

A complex with membrane scission activity that plays a major role in many processes where membranes are remodelled - including endosomal transport (vesicle budding), nuclear envelope organisation (membrane closure, mitotic bridge cleavage), and cytokinesis (abscission).

Genes annotated directly (5):
- CHMP7 (charged multivesicular body protein 7): part of, IBA; IEA
- CHMP6 (charged multivesicular body protein 6): part of, IEA; IBA
- CHMP2A (charged multivesicular body protein 2A): part of, IBA; IEA
- CHMP2B (charged multivesicular body protein 2B): part of, IEA; IBA
- CHMP4B (charged multivesicular body protein 4B): part of, IBA; IEA

Genes annotated directly: part of, IBA (4):
- A0A1D5QK65
- A0A5F8A6J7
- CHMP4C (charged multivesicular body protein 4C)
- CHMP5 (charged multivesicular body protein 5)

Identifier: GO:0000815
Parent terms: is a ESCRT complex; is a membrane protein complex; part of endosome membrane
